GTPase activator activity
Candida dubliniensis CD36, Gene Ontology annotations

Binds to and increases the activity of a GTPase, an enzyme that catalyzes the hydrolysis of GTP.

Identifier: GO:0005096
Synonyms: GAP activity
Parent terms: is a enzyme activator activity; is a GTPase regulator activity
Aspect: molecular function
Evidence codes: IEA electronic annotation

Genes annotated directly (6):
- CD36_80980 (uncharacterized protein): enables, IEA
- CD36_32810 (uncharacterized protein): enables, IEA
- NPR2 (nitrogen permease regulating protein): contributes to, IEA
- YRB1 (Ran GTPase-binding protein): contributes to, IEA
- TSC2 (Tsc2p): enables, IEA
- CD36_34270 (uncharacterized protein): contributes to, IEA
